Curated Gene Ontology annotations of one organism
Evidence codes: EXP inferred from experiment; IC inferred by curator; IDA direct assay; IMP mutant phenotype; IPI physical interaction; ISS sequence or structural similarity

FtsZ-dependent cytokinesis (biological process, GO:0043093)
- rlpA (Endolytic peptidoglycan transglycosylase RlpA): involved in, IMP PMID:24806796

L-tryptophan catabolic process (biological process, GO:0006569)
- kynB (Kynurenine formamidase): involved in, ISS

positive regulation of DNA-templated transcription (biological process, GO:0045893)
- sutA (Transcriptional regulator SutA): involved in, IDA PMID:31254296
- rcsB (Two component response regulator): involved in, EXP PMID:19832907

symbiont-mediated suppression of host translation (biological process, GO:0039604)
- toxA (Exotoxin A): involved in, IMP in interaction with taxon 6239 PMID:22520464

3-oxoacyl-[acyl-carrier-protein] synthase activity (molecular function, GO:0004315)
- fabB (3-oxoacyl-[acyl-carrier-protein] synthase 1): enables, ISS

L-tryptophan 2,3-dioxygenase activity (molecular function, GO:0004833)
- kynA (Tryptophan 2,3-dioxygenase): enables, ISS

NADH-dependent peroxiredoxin activity (molecular function, GO:0102039)
- ahpC (Alkyl hydroperoxide reductase C): enables, ISS

arylformamidase activity (molecular function, GO:0004061)
- kynB: enables, ISS

calcium ion binding (molecular function, GO:0005509)
- pilY1 (Type IV pilus biogenesis factor PilY1): enables, ISS

diguanylate cyclase activity (molecular function, GO:0052621)
- dgcP (Diguanylate cyclase DgcP): enables, ISS
- tpbB (Diguanylate cyclase TpbB): enables, EXP PMID:20946878

heme binding (molecular function, GO:0020037)
- kynA: enables, ISS

identical protein binding (molecular function, GO:0042802)
- PA14_68470 (Carbon storage regulator): enables, IPI with UniProtKB:A0A0H2ZIZ8 PMID:23954502
- folX (Dihydroneopterin triphosphate 2'-epimerase): enables, IPI with UniProtKB:A0A0H2ZEG5 PMID:22575651
- cas1 (CRISPR-associated endonuclease Cas1): enables, IPI with UniProtKB:Q02ML7 PMID:19523907

isocitrate dehydrogenase (NADP+) activity (molecular function, GO:0004450)
- icd (Isocitrate dehydrogenase [NADP]): enables, ISS

peptidoglycan lytic transglycosylase activity (molecular function, GO:0008933)
- rlpA: enables, IDA PMID:24806796

phosphoglucomutase activity (molecular function, GO:0004614)
- algC (Phosphomannomutase/phosphoglucomutase): enables, ISS

phosphomannomutase activity (molecular function, GO:0004615)
- algC: enables, ISS

protein binding (molecular function, GO:0005515)
- csy1 (CRISPR-associated protein Csy1): enables, IPI with UniProtKB:Q02MM0 PMID:21536913; enables, IPI with UniProtKB:Q02MM0 PMID:26416740
- csy3 (CRISPR-associated protein Csy3): enables, IPI with UniProtKB:Q02MM2 PMID:21536913; enables, IPI with UniProtKB:Q02MM2 PMID:26416740
- csy2 (CRISPR-associated protein Csy2): enables, IPI with UniProtKB:Q02ML9 PMID:21536913; enables, IPI with UniProtKB:Q02ML9 PMID:26416740
- cas6f (CRISPR-associated endonuclease Cas6/Csy4): enables, IPI with UniProtKB:Q02MM1 PMID:21536913; enables, IPI with UniProtKB:Q02MM1 PMID:26416740

protein homodimerization activity (molecular function, GO:0042803)
- hemF (Oxygen-dependent coproporphyrinogen-III oxidase): enables, ISS

protein serine/threonine phosphatase activity (molecular function, GO:0004722)
- tpbA (Dual specificity protein phosphatase TpbA): enables, EXP PMID:20946878

protein tyrosine phosphatase activity (molecular function, GO:0004725)
- tpbA: enables, EXP PMID:20946878; enables, EXP PMID:19543378

tRNA (cytidine(32)-2'-O-ribose)-methyltransferase activity (molecular function, GO:0106339)
- trmJ (tRNA (cytidine/uridine/adenosine-2'-O-)-methyltransferase TrmJ): enables, EXP PMID:27683218

tRNA (cytidine(32)/uridine(32)-2'-O-ribose)-methyltransferase activity (molecular function, GO:0160206)
- trmJ: enables, EXP PMID:27683218

toxin activity (molecular function, GO:0090729)
- toxA: enables, IDA in interaction with taxon 6239 PMID:22520464

transaldolase activity (molecular function, GO:0004801)
- tal (Transaldolase): enables, ISS

cell outer membrane (cellular component, GO:0009279)
- rlpA: located in, IC PMID:24806796

cytoplasm (cellular component, GO:0005737)
- ahpC: located in, ISS
- fabB: located in, ISS

division septum (cellular component, GO:0000935)
- rlpA: located in, IDA PMID:24806796

extracellular region (cellular component, GO:0005576)
- mtr (Tryptophan-specific transport protein): located in, EXP PMID:24965220
- lasA (Protease LasA): located in, EXP PMID:24965220
- phoA (Alkaline phosphatase H): located in, EXP PMID:24965220
- lap (Aminopeptidase): located in, EXP PMID:24965220
- cpbD (Chitin-binding protein CbpD): located in, EXP PMID:24965220
- icd: located in, EXP PMID:24965220
- ahpC: located in, EXP PMID:24965220
- PA14_20770 (STAS-domain containing protein PA14_20770): located in, EXP PMID:24965220
- prpL (Lysyl endopeptidase): located in, EXP PMID:24965220
- spuD (Putrescine-binding periplasmic protein SpuD): located in, EXP PMID:24965220
- pstS (Phosphate-binding protein PstS): located in, EXP PMID:24372739
- gpFI (Putative prophage major tail sheath protein): located in, EXP PMID:24965220
- ribH (6,7-dimethyl-8-ribityllumazine synthase): located in, EXP PMID:24965220
- lasB (Elastase): located in, EXP PMID:24965220

membrane (cellular component, GO:0016020)
- pilY1: located in, EXP PMID:20233936

periplasmic space (cellular component, GO:0042597)
- phoA: located in, ISS
- tpbA: located in, EXP PMID:19543378
- pstS: located in, ISS
- phoA2 (Alkaline phosphatase L): located in, ISS

pilus (cellular component, GO:0009289)
- pilY1: located in, ISS

plasma membrane (cellular component, GO:0005886)
- mtr: located in, ISS
- pvdT (Pyoverdine export ATP-binding/permease protein PvdT): located in, ISS
- dppB (Di/tripeptide transport system permease protein DppB): located in, ISS
- dgcP: located in, EXP PMID:32080219
- fimV (Motility hub protein FimV): located in, EXP PMID:32080219
- dppC (Di/tripeptide transport system permease protein DppC): located in, ISS

Organism: Pseudomonas aeruginosa UCBPP-PA14
